Disease: sporadic amyotrophic lateral sclerosis
Species: Homo sapiens
Database: Alliance of Genome Resources disease annotations
Description: An amyotrophic lateral sclerosis that is characterized by random occurance of ALS without any known cause or familial member with ALS.
Identifier: DOID:0080917
Parent terms: is a amyotrophic lateral sclerosis
Evidence codes: IEA electronic annotation

Associated genes (1):
- PCDHA10 (protocadherin alpha 10): implicated via orthology, IEA based on Pcdha9 (Mmu)
